Organism: Caenorhabditis elegans
Source: WormBase phenotype annotations

Genes whose perturbation gives this phenotype (3):
- haly-1 (Histidine ammonia-lyase): (allele) WBPaper00038278
- pdr-1 (E3 ubiquitin-protein ligase parkin;RBR-type E3 ubiquitin transferase;Ubiquitin-like domain-containing protein): (allele) WBPaper00044740
- lpr-5 (Lipocalin domain-containing protein): (RNAi) WBPaper00048611

Phenotype: manganese hypersensitivity
Animals respond at a faster rate or to lower concentrations of manganese that that observed for control animals.
Identifier: WBPhenotype:0002223
Parent terms: is a manganese response variant; is a chemical hypersensitive
